# PrefrontalCortex

Organism: Homo sapiens
Source: Enrichr library Human Gene Atlas
Set type: genes expressed above or below average in a tissue or tissue sample
Resource: http://biogps.org/downloads/

Genes (520):
AAK1, ABAT, ABCA2, ABCB9, ABR, ACACA, ACSL3, ACTR1A, ADCY2, ADD3, ADGRL1, ADGRL3, AGPAT1, AGPAT4-IT1, AHCYL1, AK5, AKAP11, AKAP6, ANK2, ANK3, ANLN, AP3B2, APBA2, APOLD1, APPBP2,
AQP4, ARF3, ARHGAP21, ARHGEF12, ARHGEF37, ARHGEF4, ARHGEF9, ARL8B, ARNT2, ASIC3, ATF2, ATG13, ATG4C, ATN1, ATP1A2, ATP1B1, ATP2B1, ATP9A, ATRNL1, ATXN1, ATXN2, B3GALT2, BBS2, BCAN, BCL2L2,
BLCAP, BMERB1, BSN, BTBD2, C1orf198, C2CD3, CA11, CABLES1, CABP1, CACNA1A, CACNA1I, CACNB1, CADM2, CALM1, CALM3, CALY, CAMK1G, CAMK2A, CAMK2G, CAMSAP2, CAP2, CASTOR3P, CBX6, CBX7, CCDC82,
CCDC92, CCP110, CDC42BPB, CDH18, CDK14, CDK19, CELF2, CELSR2, CEND1, CEP68, CERCAM, CERT1, CES4A, CFL2, CHD5, CHN1, CHRM3, CHST10, CIT, CLIP2, CLIP3, CLOCK, CNKSR2, CNNM1, CNTNAP1,
CNTNAP2, COBL, COL11A1, COL5A3, COPG2IT1, CORO2B, COX4I1, CRYZL1, CTIF, CTNNA2, CTNND2, CTTN, DBNDD1, DCTN1, DDAH1, DEAF1, DGKZ, DICER1, DIP2B, DIP2C, DIRAS2, DKK3, DLG1, DLGAP2, DLGAP4,
DNAJB14, DNAJB2, DNAJC16, DNM1, DSTYK, DTNA, DTX3, DYNC1H1, DYNC1LI2, DZIP1, EDIL3, EEF1A2, EFR3B, EIF1AX, EIF4G3, ELAVL3, ELAVL4, ELOVL7, EMC1, ENHO, ENPP2, ENTPD6, EPB41L1, EPHB6, EPS15,
ERC2, ERMN, ETNPPL, FAIM2, FAM107A, FAM131B, FAM168A, FAM168B, FAM219A, FBXO41, FBXO44, FBXW7, FGFR1, FKBP8, FLJ22184, FLRT2, FMNL2, FUT9, FXYD7, GABBR2, GABRB1, GAP43, GAREM1, GAS7, GDI1,
GFOD1, GLS, GLUL, GNAQ, GPM6B, GRAMD2B, GRIA2, GRIN1, GRSF1, H2AZ2, HCN2, HERC1, HIF3A, HIPK2, HOMER1, HTR2A, HTT, IDS, IGSF8, IL17RB, IL1RAPL1, IP6K1, IQCE, IRAG1, ITPR1,
ITPRID2, JAKMIP2, JAM3, KAZN, KBTBD11, KCNAB2, KCND3, KCNJ6, KCNMB4, KCNQ2, KCNS1, KIAA0930, KIF5A, KIF5C, KIFC2, KLC2, KLHDC10, KLHDC3, KLHL26, KLHL32, KMT2A, LDB2, LGI3, LGI4, LIMCH1,
LINC01963, LMO3, LMO4, LNX1, LOC100170939, LOC100272216, LOC157562, LOC220594, LOC339290, LOC399491, LOC440248, LRP4, LRRC8B, LZTS1, LZTS3, MACF1, MAGI2, MAP1A, MAP1S, MAP3K9, MAP4K4, MAP7D1, MAPK10, MAPK8IP1, MAPK8IP2,
MAPK8IP3, MAPRE3, MARCHF6, MAST3, MBNL2, MCF2L, MCTP1, MECP2, MEF2A, MEGF10, MGC12485, MICAL3, MMP17, MRTFB, MT3, MTURN, MVB12B, MXD4, MYO10, NACC2, NALF1, NAP1L3, NCDN, NCKIPSD, NCOA1,
NDRG2, NDST3, NF1, NFASC, NKX6-2, NLGN4X, NMT1, NPAS3, NPTN, NPTXR, NR1D2, NR2E1, NR3C2, NRCAM, NRGN, NTRK2, NTRK3, NUAK1, NUDC, NUDCD3, OLFM2, OLIG1, OPALIN, OPCML, OPTN,
OR5AR1, OSBPL1A, OTUD3, P2RX7, PAIP1, PAIP2B, PAK3, PALM, PAQR3, PCDH7, PCDH9, PCLO, PCNX2, PDE4A, PDP1, PDS5B, PDXK, PDZD2, PHYHIP, PHYHIPL, PI4KA, PIK3CB, PIK3R1, PIP4K2B, PKD1,
PLCB1, PLEKHA5, PLEKHM2, PLXNA2, PLXNB1, PLXNB3, PNMA2, PNPLA6, POU2F1, PPP3CA, PPP3R1, PPP6R2, PRDM2, PREPL, PRKACB, PRKAR1B, PRKCA, PRODH, PSD3, PSRC1, PTK2, PTK2B, PTPA, PTPRK, PTPRO,
PTPRT, PUM1, PURA, PXK, QTMAN, RAB11FIP2, RAB15, RAB22A, RAB3A, RAB3GAP1, RAB5B, RABGAP1, RABGAP1L, RABGGTB, RALGDS, RALYL, RANBP6, RAP1GAP2, RAP2A, RAPGEF2, RAPGEF3, RB1CC1, RBFOX1, RBM48, RERE,
RETREG1, RFPL1S, RGL1, RGMA, RGS17, RGS20, RGS4, RGS7, RIMS2, RIMS3, RLIG1, RNASEH1, RNF146, RNF208, RNMT, ROCK2, RPH3A, RPRD2, RPS6KA2, RPS6KC1, RUFY3, RUNDC3A, RUNDC3B, RYR2, SASH1,
SCAMP5, SCN1A, SCN1B, SEMA6B, SEPTIN11, SEPTIN2, SEPTIN7, SESN1, SH3GL2, SHANK2, SHANK3, SHC3, SHISA4, SHTN1, SIK3, SIN3B, SIPA1L1, SIRPA, SKIC3, SKP1, SLAIN1, SLC12A5, SLC18B1, SLC1A2, SLC1A3,
SLC25A12, SLC35E2A, SLC38A7, SLC39A10, SLC4A8, SLC9A5, SLC9A6, SLCO1C1, SLK, SMARCC2, SNAP91, SNCB, SNN, SNPH, SORBS1, SOX2, SOX9, SPARCL1, SPATA2, SPN, SPTAN1, SPTBN1, SPTBN2, SRPK2, SSBP3,
SSX2IP, STAU2, STK38L, STXBP1, SUPT7L, SYN1, SYNGR1, SYT1, SYTL2, TARS3, TCF4, TECPR2, TERF1, TESPA1, TGFB3, THY1, TJAP1, TJP1, TLN2, TMCC1, TMEM151B, TMEM47, TMF1, TMPRSS9, TMTC4,
TNIK, TNPO2, TNRC6C, TRIM2, TRIM3, TRIM37, TRIM47, TRIM9, TRIO, TRPM3, TSC22D1, TSPYL1, TSPYL2, TSR2, TTC3, TTYH2, TUBB4A, UBE2L3, USP33, USP46, VPS13D, VPS8, WASF1, WBP2, WBP4,
WDFY3, WDR19, WDR35, WDR47, WIPF2, WNK1, WSB1, XIST, YIPF6, YWHAE, ZBTB7A, ZCCHC24, ZDHHC11, ZER1, ZHX3, ZKSCAN1, ZMAT4, ZNF358, ZNF365, ZNRF3
